18416826-Table2
Homo sapiens, Harmonizome dataset GeneSigDB Published Gene Signatures

Study: PMID:18416826
Link: http://genesigdb.org/genesigdb/signaturedetail.jsp?signatureId=18416826-Table2
Set type: PubMedID
Association: gene-PubMedID associations by PubMedID of publication reporting gene signature
Measurement: association by data aggregation

Genes (11):
AURKB, HJURP, BUB1, CDK1, BIRC5, PIF1, ASPM, UHRF1, CENPF, MKI67, KIF23
